Organism: Homo sapiens
Source: Harmonizome dataset GO Biological Process Annotations 2023
Set type: biological process
Association: gene-biological process associations from curated gene annotations
Measurement: association by literature curation

Genes (15):
KLRD1, HLA-F, LILRB1, PTPRC, HLA-G, MICA, CLEC12B, KIR2DL4, CX3CR1, HLA-E, LGALS9, FCGR2B, ARRB2, KLRC1, CEACAM1

Set: negative regulation of leukocyte mediated cytotoxicity
Any process that stops, prevents, or reduces the rate of leukocyte mediated cytotoxicity. (Gene Ontology, GO_0001911)
Link: http://amigo.geneontology.org/amigo/term/GO_0001911
